# Symphalangism distal

Organism: Homo sapiens
Source: Enrichr library Rare Diseases GeneRIF Gene Lists
Set type: genes associated with a disease
Resource: https://www.ncbi.nlm.nih.gov/gene/about-generif

Genes (9):
- DLX5 (distal-less homeobox 5)
- FGFR2 (fibroblast growth factor receptor 2)
- FMN1 (formin 1)
- GREM1 (gremlin 1, DAN family BMP antagonist)
- HOXD13 (homeobox D13)
- KRT74 (keratin 74)
- LRP4 (LDL receptor related protein 4)
- ROR2 (ROR family WNT receptor 2)
- SMOC1 (SPARC related modular calcium binding 1)
